Organism: Homo sapiens
Source: miEAA, NPInter precursor

microRNAs (9):
- hsa-mir-107
- hsa-mir-122
- hsa-mir-194-2
- hsa-mir-196a-2
- hsa-mir-206
- hsa-mir-30c-1
- hsa-mir-411
- hsa-mir-6838
- hsa-mir-98

microRNA set: DMTF1
